GO term: positive regulation of protein linear polyubiquitination
Species: Xenopus tropicalis
Database: Gene Ontology annotations
Description: Any process that activates or increases the frequency, rate or extent of protein linear polyubiquitination.
Identifier: GO:1902530
Synonyms: up regulation of protein linear polyubiquitination; up-regulation of protein linear polyubiquitination; upregulation of protein linear polyubiquitination
Parent terms: is a regulation of protein linear polyubiquitination; is a positive regulation of protein polyubiquitination
Regulates: positively regulates protein linear polyubiquitination
Aspect: biological process
Evidence codes: ISS sequence or structural similarity

Genes annotated directly (1):
- xiap (X-linked inhibitor of apoptosis): acts upstream of or within, ISS
